Organism: Drosophila melanogaster
Source: FlyEnrichr library GO Biological Process GeneRIF
Set type: genes linked to the term through PubMed papers that mention both

Genes (15):
- AP-2alpha (Adaptor Protein complex 2, alpha subunit)
- aPKC (atypical protein kinase C)
- baz (bazooka)
- bsk (basket)
- crb (crumbs)
- Ets21C (Ets at 21C)
- ftz-f1 (ftz transcription factor 1)
- fz2 (frizzled 2)
- kay (kayak)
- l(2)gl (lethal (2) giant larvae)
- Magi (magi)
- mira (miranda)
- Pten (Phosphatase and tensin homolog)
- sdt (stardust)
- sna (snail)

Gene list: maintenance of cell polarity (GO:0030011)
